FSTL3 (Homo sapiens): relations recorded in MSigDB transcription factor motif sets

FSTL3 has its expression controlled by EBF2; ESRRA; FOXM1; HSF1; HSF2; MAZ; SF1; ZIC1; ZIC3.